Organism: Homo sapiens
Source: Enrichr library Rare Diseases AutoRIF ARCHS4 Predictions
Set type: genes associated with a disease
Resource: https://amp.pharm.mssm.edu/geneshot/

Genes (200):
ABCA2, ABL1, ACTN4, ACVR1B, ADAM9, ADIPOR2, AGAP3, AKT1, ALDH3A2, ALDH4A1, ANKRD52, AP2B1, AP3D1, APLP2, APP, ARF3, ARFGEF2, ARHGAP21, ARHGAP35, ARHGEF11, ARHGEF25, ATN1, ATP1A1, ATP2A2, ATRN,
ATXN7L3, BAIAP2, BCAR1, BCL2L2, BLTP2, BOK, C3, C4A, CAMSAP2, CANX, CARM1, CDC42BPB, CDC42EP1, CDK18, CENPB, CEP170B, CERS2, CHPF, CLIP2, CLPTM1, CLTC, CLUH, CMTM4, CNOT12, COBL,
CTIF, CTNNA1, CTNND1, CUEDC1, CYFIP1, DAB2IP, DAG1, DCTN1, DDB1, DNAJB2, DNAJC5, DOCK1, DST, DVL1, DVL3, DYNC1H1, EIF3B, EIF4G1, EPB41L2, EPHX1, ERF, FAM168A, FAM168B, FBXL19, FLNB,
FMNL2, GALNT2, GANAB, GBF1, GCN1, GIPC1, GIT1, GLUD1, GNB1, GPR107, GPR37, GRINA, GTF3C1, HDLBP, HMGXB3, HR, HTT, HUWE1, ICMT, INF2, INTS1, IPO7, ITGB5, KDM5C, KIF13A,
KIF1C, KIFC3, KLC2, LAMB2, LAMP1, LMTK2, LONP1, LRP1, LRP5, LRRC59, LYNX1, MAP4, MEGF8, MGAT4B, MINK1, MLEC, MOGS, MPRIP, MTCL2, MTSS2, MYO1E, MYRF, NACC1, NACC2, NCKAP1,
NCOR2, NCS1, NDST1, NEURL4, NFE2L1, NIBAN2, NOMO1, NOMO2, NOP9, P4HB, PC, PCYT2, PDXK, PHRF1, PIP5K1C, PKM, PKP4, PLEKHM2, PLXNB2, POR, PPP3R1, PRRC2A, PTPA, PTPN11, PTPRK,
RAB11FIP5, RAD23B, RANGAP1, RPTOR, RRBP1, RTKN, SBF1, SCAF1, SCRIB, SEC61A1, SENP3, SEPTIN8, SH3PXD2A, SLC12A4, SLC23A2, SLC25A23, SLC27A4, SLC39A14, SLC39A7, SLC4A2, SMG5, SNX33, SORT1, SPTAN1, SPTBN1,
SPTBN2, SREBF2, STEAP3, SUPT6H, TAOK2, TBC1D9B, TEF, TJP2, TM9SF3, TM9SF4, TMEM63B, TNPO2, TNS3, TRIO, TRIP12, UBR4, UPF1, USP5, VAV2, WDFY3, YAP1, YWHAG, ZC3H7B, ZDHHC5, ZFYVE9

Gene set: Auditory neuropathy
